Organism: Homo sapiens
Source: Harmonizome dataset GWASdb SNP-Disease Associations
Set type: disease
Association: gene-disease associations by manual GWAS curation
Measurement: genetic association by data aggregation from genome-wide association and other genetic association studies

Genes (119):
CDH13 APOC1 HNF1A IL6R ADIPOQ GCKR CRP G6PC2 TOMM40 CMIP APOE NECTIN2 LPL ZPR1 TIMP2 APOA5 BUD13 NLRP3 LEPR GNL3 PBRM1 LOC157273 PEPD CETP MLXIPL
DOCK4 CAMK2B APOB TREM2 EDC4 ATP6V0A2 OASL FAM107A ABCA1 GPN1 NR1H3 C12orf43 SPATA31H1 HNF4A KNG1 FTO ST6GALNAC3 RORA BCL7B ZNF512 ANKRD28 MARCHF1 PTPN2 LOC100506403 ARL15
GALNT2 PPP4R3B GPRC6A FSTL4 NCOA5 ABCB11 AOPEP TFAP2B ZNF664 ST6GAL1 FADS2 TMEM258 FADS1 EIF4A2 TCF7L2 KIAA1217 LRP1B DLG4 HERPUD1 ABTB3 OFCC1 SLC66A2 KCNMB2 RGS6 HIVEP2
PKMYT1 LDLRAD4 TTC7B SYN3 GIT2 PDE3B RBMS2 LYRM4 NTMT2 CRTAC1 NMU NOD1 PLXNA4 KCNQ3 PARD3B IRF6 FEM1C GRK3 RNF152 ITGA11 TMEM14A UTP25 ASIC2 DPP10 DNER
RNF150 FLT1 SNX29 TDRP LOXHD1 ALB KLHDC4 DCHS2 ARL5B PAK5 STARD13 ARHGAP10 COL23A1 MGLL PTPN9 ARHGEF3 STX8 TBX5 CAMK1D

Gene set: metabolic syndrome x
OMIM mapping confirmed by DO. [SN]. (Human Disease Ontology, DOID_14221)
Link: http://jjwanglab.org/gwasdb/gwasdb2/gwasdb2/go_trait/DOID:14221
